# Basal cell, Bone marrow

Organism: Homo sapiens
Source: CellMarker 2.0
Tissue: Bone marrow
Condition: normal

Marker genes (1):
- CD38 (CD38 molecule): experiment (PMID 32325141)

Cell Ontology: CL:0000646
Papers: Defective Sec61α1 underlies a novel cause of autosomal dominant severe congenital neutropenia. The Journal of allergy and clinical immunology 2020 (PMID 32325141)
